Organism: Drosophila melanogaster
Source: Gene Ontology annotations
Aspect: biological process
Evidence codes: IMP mutant phenotype

Genes annotated directly (1):
- faf (fat facets): involved in, IMP PMID:1295747

GO term: mystery cell differentiation
The process in which an undifferentiated cell acquires the features of a mystery cell. The mystery cells are a precluster of cells that emerge from the compound eye morphogenetic furrow, normally positioned between R3 and R4. They then disappear into the surrounding pool of undifferentiated cells and have no known fate in the mature ommatidium. An example of this process is found in Drosophila melanogaster.
Identifier: GO:0008583
Parent terms: is a cell differentiation; part of compound eye morphogenesis
